Transcription factor: ZNF92 (zinc finger protein 92)
Species: Homo sapiens
Database: ChEA3, ReMap ChIP-seq library
Content: genes near the strongest ChIP-seq peaks of the factor, merged over experiments

Putative targets (1445):
SEMA6B, NR2F6, LRG1, LINC01270, ABCA7, PLIN5, PELATON, BABAM1, CEACAM16, NFIC, NOL4L-DT, CNN2, KLC3, ARHGAP45, CKM, BCL3, PIK3R2, NOL4L, LDLRAP1, OCEL1, RNU6-2, TMEM259, LRRC25, LINC01271, KANK2,
STRA6, TGM2, IL12RB1, EPHA2, PADI3, RN7SL752P, MAST3, ARID3A, DAB2IP, MDS2, NCOR2, MIR3189, MIR326, NEK6, PLXND1, MIR4497, TRPV4, CXXC5-AS1, PLIN4, KISS1R, CYTH4, FCHO1, MT-ND4, MT-ND4L, MT-TH,
MT-TR, MT-TS2, MT-TL2, MT-ND5, MT-ND3, MT-TG, MT-CO3, MT-ATP6, MT-ATP8, MT-TK, MT-CO2, MT-TD, MT-TS1, MT-ND6, MT-TE, MT-CYB, ELN, INSL3, R3HDM4, MT-CO1, MT-TY, MT-TC, MT-TN, MT-TA, MT-TW,
PALM, MT-TT, CCDC33, ANKLE1, MT-TP, MT-ND2, MT-TM, MT-TQ, MT-TI, KIRREL1-IT1, LINC01267, CXXC5, MT-ND1, MT-TL1, LIF-AS1, MIR3188, COL8A2, USHBP1, PDGFRB, JUND, TLE2, SREBF1, MT-RNR2, MT-TV, RN7SL636P,
SSBP4, MIR8085, FIBCD1, ID3, MT-RNR1, MT-TF, ARRB1, LINC00963, RAI1, HSPB8, LIF, PRSS57, B3GNT3, RAC2, ZBTB7A, BPIFB4, RNU6-236P, SMCR2, EFNA2, TMEM119, CDX1, IQCN, IFI30, MIR23A, MIR27A,
MIR24-2, RNU6ATAC18P, GDF15, ADGRB2, AXL, MIR6730, ARHGEF17, COLGALT1, TJP3, TLE5, AHDC1, LAPTM5, MIR33B, SLC6A6, MIR6777, MIR4254, ACTB, APBA3, MRPL34, FAM174C, E2F2, RNA5SP124, ANO8, GTPBP3, MRPL54,
FOXO6, KRT80, MISP, CCDC85C, GRIN3B, NANOS3, USE1, MIR5093, LINC01567, LFNG, SSTR3, HOMER3, JAK3, CAMK2A, RN7SL70P, MTCL2, CIRBP-AS1, HOMER3-AS1, MIR548J, MIR4420, TCF20, LINC01778, PTPRS, LINC02874, TMEM161A,
LINC00592, FBLN2, MIR4253, MIR6088, KIAA1755, ABHD14A, DDIT4-AS1, DDA1, ABHD8, C1QTNF6, MIR4648, PCBP4, AK1, ABHD14A-ACY1, FBN3, VSTM2L, FGR, LINC00311, ZMIZ1, PSD2-AS1, PDE4C, PLTP, MIR4669, ZMIZ1-AS1, TPST2,
DDIT4, ELFN2, KCNQ4, PRR5, CEBPB-AS1, SMIM24, LINC00523, CEBPB, RN7SL156P, CPNE2, PIP5K1C, TIPE1, OSM, ACY1, ABHD14B, LINC01638, PAK4, SLC2A1, SLC2A1-DT, PRR5-ARHGAP8, MFNG, PDGFB, TNRC18, MIR4672, SDC3,
NPAS1, GSE1, ZFPM1, RN7SKP91, CRYBB1, WASF2, SELPLG, RAB3A, EPB41L1, LINC01484, RN7SL326P, ANGPTL8, RNU7-140P, MIR4684, RAX2, MIR1238, LINC01730, FOXN4, CIRBP, RNU6-9, CASTOR1, SRC, CRYBA4, ST6GALNAC6, MED16,
PROC, NEURL2, MPV17L2, CLCNKA, ATG4D, ARSI, MIR6880, LINC01841, HSPB7, GADD45B, GAS2L1, BPIFB3, SHB, CYP2S1, PADI1, ARHGEF19-AS1, DPP9, FSTL3, CBX7, H1-8, SRXN1, CTSA, RBP1, RNU6-339P, ADGRG3,
PLBD2, MAP1S, MEX3A, LMNA, MEF2B, EHD2, GAS7, SLC8B1, FOSB, MAP3K2, ZNF469, SMAD6, IFFO2, LINC01089, RHOF, SETD1B, PHF19, PDK2, RNU6-796P, CEACAM19, ECE1, ISYNA1, LINC01315, RPL26L1, WNT7B,
GPR62, PDXP, RN7SL718P, MIR4641, CACTIN-AS1, RN7SL159P, TBXA2R, MFAP2, CRB2, EPHB2, NES, STAP2, MPND, SPATA25, ISOC2, MAP2K3, LINC01775, LDLRAD1, CILP2, POLR2E, TLDC2, PTGIS, TPM4, MIR4783, ATP5IF1,
NTMT1, LINC02139, CREB3L3, ERCC2, ALDH3B1, GDPD5, NIBAN3, SEMA3F-AS1, BBC3, ZNF628, IL21R, CARD10, MATN1, INF2, LAMC3, LINC01855, HTRA3, SRARP, SEMA3F, MAP7D1, DNAJC8, SIRT6, MIR3190, GRIFIN, RPL29,
MIR3972, SCN1B, HPN, ONECUT3, SLC5A11, NATD1, EMP1, ELN-AS1, ANKRD24, ADGRE5, TFIP11, MIR5189, LITATS1, TRAPPC3, FAM222A, ZC3H12A, TENT5B, AP5S1, S1PR4, CARHSP1, KRI1, PRKCD, KRT7, MYEOV, SPNS2,
MIR4316, IFNLR1, KXD1, TRAF1, ARHGEF10L, MEF2D, SESN2, FLNB-AS1, RNU6-1028P, IL4R, PREX1, RPL18A, RN7SL385P, MIR181C, TNS4, SLC1A7, CYB5R3, WDR18, RASAL1, ATP5MGL, NHSL3, ST6GALNAC4, CDKN2D, RNU2-15P, LEPROT,
LEPR, CLCNKB, INS, NIPAL4, INS-IGF2, RNU4-73P, MIR181D, NAT14, ORM2, LINC01842, TCOF1, TH, MYO7A, UNC93B1, ADGRG1, MRPS15, YJEFN3, SYNPO, MIR4686, ARHGEF1, GIPC3, MN1, SH2B3, LMTK3, NDUFS8,
LMNB2, FGFR3, ADAMTSL5, SPOCD1, MIDN, GNA15, AKNA, TCF3, NRTN, IL2RB, TP53I11, KRT19, FBLN1, ORM1, PLIN3, FKBP8, MIR7113, SLC7A10, MATN1-AS1, SDC4, CRYBG1, PTPRJ, PPP1R14A, MIR4691, MICALL2,
CDC42EP1, WHRN, ADA, SPINT2, CFAP73, FSD1, CSF3R, RHO, SSC5D, RN7SL371P, UBA52, MYRF, MFSD12, ATP13A2, PHC2, ABCC3, LINC01273, TMEM184A, SPATA20, ZSWIM1, TMIGD2, RASL10A, TNNI2, MAP3K6, DNAH1,
GALNT10, HPD, AQP1, HSPG2, HMG20B, KIRREL1, CD79A, MIR4710, MYL10, ERCC1, ENG, FSCN1, KRT15, PLOD1, CAMK2N1, LOXL4, IRF2BP1, ZNRF4, RNU6-566P, LINC02205, LSM4, KCNMA1-AS3, FCN3, SH2D3C, TCIRG1,
REXO1, TRERNA1, IL17C, LGALS1, ARHGEF19, SNORA68, RNU6-1243P, RNU6-384P, SEC14L2, SCUBE1, MIR6732, DPP3, SYT8, HM13-AS1, MDFI, LINC02298, COMP, CCDC9, DUS3L, PLEKHA6, KIF21B, MIR6772, LRP8-DT, CACTIN, CBLC,
LRP8, SYS1, BPIFB1, TTC39A-AS1, NR5A1, APC2, SEMA4A, NUDT14, LSP1, PSMD9, SAMD11, COL16A1, LINC02075, RHOD, CLSTN1, EYA2, SIRPA, RN7SL443P, RILPL1, MIR21, MEIS3, MIR6504, PCIF1, EPB41, NPTXR,
PEDS1, CGB8, PEDS1-UBE2V1, SYS1-DBNDD2, PRKD2, IER5L, COL27A1, CSRNP1, ATXN1, BEST1, RNU6-993P, TSPO, LINC00973, KLF16, DHRS3, LINC00974, NCCRP1, ISLR, STAT6, MIR3908, TOX2, NEUROD2, PGLS, RPS15, SLC29A4,
CDC25B, C14orf132, CENPB, TBX10, TINAGL1, CAND2, TMC8, CGB7, BHLHE40-AS1, CTSD, DTX1, OSGIN1, PICK1, MIR320E, RNU6-242P, RAB44, REX1BD, MET, RNA5SP233, NINJ1, FOXA3, CGB5, RNU6-494P, MYLK2, ID1,
HSH2D, PPP2R2B, LRP1, MIR641, CAMK1, KLHL30, CLEC19A, CDK9, SH3BP1, PLK5, MIR7106, RNU6-1223P, SLC6A7, MIR3960, CNN1, TMED1, GRN, SYMPK, RHBDD3, C19orf38, MIR3619, TMC6, NCLN, NCAN, NEBL,
NEBL-AS1, EWSR1, TMEM40, MIR126, MIR6510, TGM3, MIR455, NOP53, FOXS1, BHLHE40, KIF26A, CISH, FAM131C, CDH3, EMID1, MAPKAPK3, RPS14, MIR6854, SHKBP1, PLXNA1, PPP1R13L, MIR6793, POLR1G, COX4I2, RN7SL619P,
CD164L2, TICAM1, DUSP6, DUSP10, MIR4298, ACY3, FBXL18, AKT2, OMP, ZCCHC3, TGFB1, NLRC5, RN7SL391P, EPN3, PPP1R15B, MIR4472-1, DAZAP1, HAPSTR1, ATP5F1D, MIR4694, GIPC1, ZNF385C, COTL1, ARPC4, CD82,
PTGER1, GPX4, DDX49, RNA5SP45, MIR3193, RNU6-564P, RAB25, TADA3, ARPC4-TTLL3, QRFP, RNU6-450P, LHFPL7, RNF215, YJU2, LINC02580, TNFRSF1A, LINC00899, HM13, LINC02272, NUDT8, KLHL30-AS1, FOSL1, SHD, LINC01260, COPE,
FOSL2, PSMG3-AS1, VPS37D, CLTB, CIB3, PCSK4, C19orf25, REEP6, EML1, RAB3IL1, KATNB1, EBI3, SPOUT1, NKD1, SWSAP1, LINC02869, DAAM2, TMEM91, NDUFB7, ARAP3, BSND, MIR4425, NR2C2AP, MIR6797, LINC01767,
LASP1, LPIN3, LINC01007, LINC01613, ABTB3, GRK3, PSMG3, C20orf96, PIP5KL1, KCNN4, ALDH4A1, PTPRJ-AS1, SOX12, PARP15, ANGPTL2, GTF3C1, KATNIP, C11orf68, EIF3D, RNU6-20P, MIAT, SULT2B1, MTFP1, MRPL11, DRAP1,
MIR4797, MIR6753, BBLN, LITAF, KIAA2013, TTLL12, PELI3, PDLIM4, CACNA1I, MIR6090, DMWD, MRTFB, LINC01503, KIAA1671, PLVAP, DMPK, HAPLN3, HCN2, MIR1302-7, VIT, MMP17, FAM171A2, FLNB, LINC01832, TSSC4,
PPM1B, TTC39A, MFGE8, PRR22, SHISAL1, CSNK2A1, NTF4, ECSIT, KRT7-AS, HDAC11-AS1, MYO18A, TOR2A, SH3GLB2, SAMD14, SPDEF, S1PR5, NT5DC3, MIRLET7A3, SYNE3, RNA5SP305, UBE2V1, CD81-AS1, MIR4763, ARMC3, BORCS8,
BORCS8-MEF2B, RFXANK, MIRLET7B, GAMT, DLG1-AS1, C12orf43, MIR199A1, RNU6-557P, HDAC11, LINC02554, CA7, BTBD2, ZCCHC24, HSD3B7, DPF1, RN7SL441P, ENDOG, LINC00628, MIR145, PEAK3, DLG1, LINGO3, PRR34-AS1, BCAN, CGB1,
MIR2276, MIRLET7BHG, NIBAN2, B4GALT4, SCFD1, PRR34, TMEM143, CD74, EGFL7, CD276, SYNGR4, SPC24, TIMP3, TGFBR3L, PKN1, MAFK, RNU6-905P, ARRDC5, AHCY, RMI2, ERFE, ELL, EPHB3, AP2S1, UHRF1,
DPM2, GPRIN1, NOL12, MIR885, TRNP1, MIR143, RN7SL328P, SNORD83B, CCDC117, CCDC85B, CD81, RAPGEF1, CLIP2, MIR1290, SH3TC1, VTRNA2-1, PEAR1, JAG2, SNAPC2, METTL27, NDST1-AS1, NDST1, MIR4489, CYBA, ZMAT5,
SNORD83A, KRT86, AP1M2, CORO2A, PLAUR, UQCR10, ODAD1, DDX54, SPEF1, RITA1, B9D2, SPSB1, CDV3, EEF2K, CACNA1G, FANCC, SYCN, ACTN3, HAS1, TMEM270, CCDC150, NAV1, LIPE, ZDHHC24, DOCK6,
IFT122, MT2A, TSPAN18, MBD4, TUBB4A, PNPLA5, SHISA7, TPRG1, STK11, EMP3, SLC28A1, TILAM, MEGF8, TPRG1-AS1, C11orf86, CAPN2, ZSCAN18, PAPPA, NACC1, NAV2-AS5, RNF126, YIPF1, LINC00051, MIR4695, TFB1M,
FIBP, CARD19, CCN5, PARP3, DEXI, ANKRD46, SNORD43, CACNA1G-AS1, RPL3, TRMT1, SEMA7A, MCAT, MYO15A, AGPAT2, EFCAB12, SHFL, AKT1, DIO1, EPOR, ARHGEF16, CACNB3, PMVK, MIR3194, ITPR3, SARS2,
MRPS12, MIR9-1, CBARP, RN7SL833P, RAB8A, AZIN2, LINC02048, AK2, RNU7-124P, HIPK4, RNA5SP497, DAND5, RRP9, MIR4725, MIR365B, IGFBP7-AS1, LINC02280, GLYCTK-AS1, LINC01169, LINC00336, LHX2, BICRA-AS1, MUL1, BICRA, FCER2,
PPP1R1B, LRP5, TRIP10, SACK1G, TYK2, MIR5787, TMEM160, ZNF503, ZNF503-AS2, GPR108, SYTL1, CDC42EP2, SBNO2, PLPPR2, FTL, PPM1N, SETD1A, TTYH3, IFITM10, FPGS, MIR6791, KAZN, NBAT1, CYP24A1, TTLL3,
PGF, CHCHD4, TMEM43, LINC01819, DDX39A, KIF12, TMC5, NECAB2, MAP2K7, ATP2C2, FAM193B, HNRNPUL1, RUNX3, MIR583, GNAI2, CGB2, LINC01229, CASC19, IGFBP7, CABP7, TSC22D4, OLFML2A, AKIRIN2, MIR4632, RN7SL356P,
LINC01629, RNU6-560P, MYCL, SIPA1, UNC13A, SLC8A2, LINC01814, MIR4462, GNG8, RN7SL513P, OSCP1, GMFG, ARHGAP35, ROM1, LINC02873, SAMD4B, SLC60A1, LINC00189, ADSS1, LINC02574, MYPOP, EML3, NYAP1, SOCS1, RNU6-1281P,
LRP1-AS, PTRH1, BACH1, NGFR, STRBP, MAD2L2, LIPE-AS1, BUD23, DRAXIN, UBL7-DT, LINC02912, COL1A1, CLEC17A, UBL7, TMEM59L, RNA5SP296, XIRP1, ETFB, DNAJC30, CAMKK2, CRABP2, CMKLR1, CRLF1, RNU6-123P, RNU2-19P,
STAT3, C19orf81, LINC01942, PLCB3, PNRC2, RFT1, ZBTB42, PLA2G6, PEX5, BCL7C, MIR762, CTF1, DNAJC6, PPP1R14B, FKBP2, RN7SL364P, CREB3L1, BRAT1, ADPRS, FBXO44, CYTH2, MIR4690, MIR4692, C3, MIGA2,
SCRT2, PEX26, ATOH8, MIR6731, HNF1A-AS1, DEPP1, CLEC16A, SPATA12, ARF1, OPA3, GPR4, RNU6-1313P, JSRP1, LAMTOR2, C9orf50, ALPL, LINC02354, RNU6ATAC7P, MXD4, EHD4-AS1, MAFF, VEGFB, MIR4519, OAZ1, LAMA5-AS1,
CORO2B, NAE1, FBXO2, NR6A1, PRRX2-AS1, MIR762HG, TMEM205, PLLP, LCN2, CNOT12, RN7SL337P, LINC01836, ADGRD2, RNU6-1219P, RAB3D, RN7SL368P, PVR, LINC00208, PIDD1, RPLP2, SNORA52, PNPLA2, CRACR2B, RN7SKP250, MAJIN,
LINC02489, TMEM61, SH3PXD2B, MIR8052, LINC01358, PLAAT5, CERS4, TTC16, NICOL1, NELFA, GPR3, SRP14-DT, RBMS3-AS2, SRP14, LINC02412, NDUFA13, CLDND2, LINC01214, NXNL1, TRAF4, LINC00920, TSSK6, HAPLN4, CCDC159, GASAL1,
IGF2, MIR330, BCL9, SNORD23, THEMIS2, LAMA5, ARHGAP8, ELAVL3, FAM107A, SYT3, CTXN1, UQCR11, ZNF653, DESI2, CAPN12, EML2, EML2-AS1, NOTCH3, SNORD125, LGALS4, SYNGR1, ERVK9-11, SLC25A39, MATN4, NOP16,
CRYGN, HLF, MIR193A, KCTD21, USP35, TMEM158, SSTR5-AS1, SSTR5, DKK3, RELB, EXOC3L2, HIGD2A, FBXO6, UBQLN4, NUAK1, PAMR1, CLASP2, LINC01661, WNT4, TAF1B, LINC01840, BCAS4, RNU7-105P, PTPN1, GNG12-AS1,
DLX4, LINC00402, BEAN1, TMEM244, TACSTD2, MIR6809, NBEAL2, RBPJL, GADD45GIP1, TEKTIP1, A4GALT, CHD4, MIR5589, MIR137, PAK6-AS1, PARVA, MIR2682, PTGIR, TNS3, HNF1A, ZNF335, NCKAP1, HS6ST1, SH2D5, IGF2-AS,
SPACA4, RN7SL316P, ALCAM, SCIN, CD151, DNAJB12, TTC4, C1QTNF5, AQP6, B3GAT3, ZNF510, LGALS7, ASPNAT, ECH1, LINC02356, GNG12, PHETA1, ADM5, KCNA7, CCDC12, CAST, TEFM, CPT1C, OGFOD2, CCDC102A,
ADGRG5, RBM47, CITED4, LINC01845, SMUG1, SUSD3, NOC2L, KRT13, ZHX3, SH2D3A, MRPS5, ZNF589, KIF17, MYOZ3, MIR139, ADAP2, LRRC8E, CCDC190, TBC1D17, DNAJC4, LINC01656, CIMAP1D, MADCAM1, HCFC1R1, CLDN6,
CLDN9, TNFRSF12A, THOC6, GNAT1, RNU6-907P, FUT6, MIR135A1, SSUH2, RN7SL215P, PLXDC2, LHFPL5, HHIPL1, MIR137HG, NKG7, SSBP3-AS1, CRHR2, IP6K3, PNKP, MIR6132, HTR1D, TEAD3, AKT1S1, POLRMT, MIR6796, LINC01213,
RPS19, CBX6, RNU6-880P, KITLG, MIR148B, TIMM10, RNA5SP463, EXTL1, MIR181A1HG, LTBP4, STARD3, SLC13A3, RNU7-195P, LINGO1-AS1, LPP-AS2, IQCE, AQP5, ADORA2A, CHDH, SLC25A34-AS1, TKT, PIM3, ACVR2A, MKNK2, MICOS13,
BAX, RNU6-739P, KANK3, MIR3907, SLC27A1, KLHDC8A, EEF1E1, DNAJB8, DNAJB8-AS1, EEF1E1-BLOC1S5, IL17RB, LINC02421, CERCAM, CTDSP1, RNU1-117P, RPL18, SACK1E, SPHK2, VSIG10L, RN7SL605P, PGPEP1, KCNN1, HSD11B1L, CGB3, INMT,
LPP, SYT12, CYSTM1, RP1L1, KCNK3, KLHL17, MYH9, RRAS2, MFRP, MIR4673, LINC01818, ZNF785, NOXO1, GFER, KRT18, FTH1, RNA5SP111, RN7SL228P, PDGFA, GPR61, IL40, CTSW, MIR6821, RNF26, RNU6-140P,
GPR137, ZNF329, KYAT1, NPAS2, MIR7974, RC3H1-IT1, RNU6-491P, HIRIP3, LGALS7B, KRT8, ZNF579, THUMPD2, LPCAT2, SIX5, DDX60L, MIR5088, STX1B, RN7SL836P, LRRC8A, CAMKK1, MTA2, ERGIC1, B4GALT4-AS1, RNU6-545P, MIR6779,
RNU7-38P, INO80E, FAM3D-AS1, TBC1D2, SLC5A5, LINC02323, CFAP157, MIR5702, UPP2-IT1, ACP7, SPRYD7, LUCAT1, STX10, TSPAN9-IT1, IER2, PRMT1, LINC02004, PRX, RN7SL744P, PADI2
